Organism: Sus scrofa
Source: Gene Ontology annotations
Aspect: cellular component
Evidence codes: IBA biological aspect of ancestor; IEA electronic annotation

Genes annotated directly (3):
- ABCC2 (ATP binding cassette subfamily C member 2): located in, IEA
- DPP4 (dipeptidyl peptidase 4): located in, IEA
- STARD10 (StAR related lipid transfer domain containing 10): is active in, IBA

GO term: intercellular canaliculus
An extremely narrow tubular channel located between adjacent cells. An instance of this is the secretory canaliculi occurring between adjacent parietal cells in the gastric mucosa of vertebrates.
Identifier: GO:0046581
Parent terms: is a cell-cell junction
